Set: SST+ OR5AH1P+ Layer 3-5 GABAergic Neuron CL0000617
Species: Homo sapiens
Database: Enrichr library Azimuth Cell Types 2021
Set type: marker genes of a cell type
Resource: https://azimuth.hubmapconsortium.org/

Genes (10):
- ADAMTS5 (ADAM metallopeptidase with thrombospondin type 1 motif 5)
- ADAMTS9-AS2 (ADAMTS9 antisense RNA 2)
- EDNRA (endothelin receptor type A)
- EPHA6 (EPH receptor A6)
- NMU (neuromedin U)
- OR5AH1P (olfactory receptor family 5 subfamily AH member 1 pseudogene)
- PAWR (pro-apoptotic WT1 regulator)
- PCDH9 (protocadherin 9)
- PCSK5 (proprotein convertase subtilisin/kexin type 5)
- SST (somatostatin)
